Organism: Mus musculus (genes given as human orthologs)
Source: Harmonizome dataset Allen Brain Atlas Adult Mouse Brain Tissue Gene Expression Profiles
Set type: tissue
Association: gene-tissue associations by differential expression of gene across tissues
Measurement: gene expression by in situ hybridization

High expression (1185):
TANGO6, MARCHF10, ETV3, UNC93A, TADA3, RTKN2, MRPS2, CCDC66, MEA1, SHOC2, CCDC43, ELMOD3, PTDSS1, CCDC110, TMED5, SLC39A9, MED8, CTSW, GUK1, COX6A1, CTBP1, FOXI2, COPG2, PEX11B, BPNT2,
RBKS, APC2, ZNF513, LCMT2, CENPK, SDHD, H3C8, BRAT1, KREMEN2, RIT1, SLC22A15, KLHDC10, NPVF, SRXN1, VRTN, LIPT2, TAAR2, BIN1, PDE8A, ASB2, AGPAT3, ZNF408, ELF4, HSCB, ARHGAP44,
TMF1, RBBP5, CCT8, MLXIP, ASPN, RCL1, BORCS8, ATP5F1A, CD302, ATP5F1C, PLEKHM3, PSMB6, SMU1, RAN, MYPOP, BMPR2, RAB3GAP2, SULT4A1, ST8SIA4, KCP, TIE1, TTC9, UBE2O, SPOCK2, TRAP1,
GEMIN5, FANCA, SELENOV, MC3R, EEF2, HELZ, GREB1L, DUT, CRADD, HSF4, WDR81, PADI2, HGH1, APBB2, TGM5, PPP2R3C, ATP6V1H, CIMAP1A, FASTKD2, IKZF1, MSH6, SLC12A8, VNN1, B4GALNT2, ATG4B,
PTCRA, RAI1, VCPIP1, TAFA5, PPP2R1B, DDR1, MR1, KLHL12, GOT2, SLC27A2, UCK1, ZNRD2, PREP, EIF5, MINDY1, KRT4, KPNB1, COPS6, ADHFE1, NRCAM, IHO1, FAM174A, CCER1, SPATA32, ESS2,
LIN52, ABTB2, SLC35F6, SLC10A6, MKI67, TINAG, PTK7, PLXNB3, XK, TMEM160, NDUFAF1, NAPG, CSDE1, DHRS9, FAM170A, ZNF251, PREB, OLFM4, TLE6, ARHGEF17, TRAK1, SLC25A25, TEX28, SUPT3H, TMUB2,
LGSN, AIFM2, TIMM22, MAML3, GPRIN2, TADA2B, GBE1, IRAK1, SYCP3, CHM, CNDP1, ENTREP1, TMEM230, ATP6V0B, AKT1S1, MON1A, UBR4, TOP2A, SINHCAF, TRPV1, ANKRD46, KATNBL1, GAB1, OR6S1, CLCN3,
TMEM114, FXR1, SPRR1A, TMEM139, GPER1, MCM3, FAM221A, MTMR3, PSMA5, HTRA2, SACK1H, CNIH3, WNT8B, CEP164, FECH, TRAM2, SPESP1, FAM217A, INSIG1, ERAS, KRT35, TMC4, CBY1, FAM170B, EPPK1,
CDC5L, SLC35B4, VPS35L, RUSF1, NME2, ZNF786, MMP19, FBXW2, MTAP, SZT2, MRPL22, BPIFA3, CABP4, PDE4B, ADCY3, SLCO2A1, RSPO3, BDP1, SIN3A, FGF20, GPSM3, UQCRFS1, NUCB1, LRRC15, DENND2C,
AGPAT2, CDC16, CAPN3, ZNF502, OSCP1, SPOPL, DERL3, TP53I13, C10orf71, PLD5, NIPAL4, CDC42BPB, CCDC90B, APAF1, PRPH2, BBS2, UROD, TRIP13, ABRAXAS2, ZNF628, APOL6, SDR16C5, PDPN, RAB11FIP5, TRMT11,
MEN1, ZC3HAV1L, PTGDR2, KLHDC2, CPN2, NODAL, FAM209B, SNCG, CCDC47, RANBP1, SAXO1, AKAP6, PARD6G, CEPT1, BDKRB2, PHKG1, SRARP, NDUFAF2, GJD2, EFTUD2, BIN3, SHISAL2B, LY75, YARS1, HMGA1,
RNF222, DRAP1, POU4F3, EEA1, CASP8AP2, VEGFB, TRAF7, ACTA2, JKAMP, SEC16B, ABCB8, PGP, CDC50B, KANSL2, HLF, PARVB, TWNK, UBA3, PTS, ADAM19, CMSS1, ZNF750, EPB41L1, ZW10, FGF13,
EMD, NUDT18, APC, EVX1, IL12RB1, SLX4, HDHD3, EIF3F, TAS2R38, SPATA20, GIMAP8, ZNF665, LVRN, AZIN2, PATL2, ESF1, KIF1A, TRAPPC1, SLC5A6, KLF1, NOC3L, HOXA9, TTC1, OR52L1, JUND,
RTN2, RBM19, CSK, SEC23IP, NALF1, RPS16, ADTRP, TYW3, SMIM12, ATP2C2, CHP1, YJU2B, MRTFA, SLC16A10, SEMA4C, KMO, ARRDC2, KCNG1, TMT1A, PSMA6, STARD4, SNAP91, ATP5PB, THEM5, ANKRD61,
COPS9, FBXW9, CLASP1, AQP9, DEXI, PHB1, MBD4, AURKAIP1, GRAMD2B, PLEKHS1, KCNJ12, SNF8, LRRIQ4, ZNF385B, SACK1E, CD80, TTC27, DRC10, PSMC6, PNLIPRP1, CRH, EIF4ENIF1, GLT1D1, C2orf42, TASL,
TTLL12, CCDC185, C6orf15, SPATA3, RASGRP3, GRB14, MDGA1, HOGA1, AIF1, MOGAT1, NT5M, ZBTB6, APP, TTC34, GNG11, CD46, ARMCX5, EPS8L3, PRKAB1, LAMTOR2, OCM, FJX1, SPMAP2, PASK, TESK1,
LRRC34, ABHD10, PHAX, GSX2, RIMS4, IL20RA, CCDC34, GBA1, MCM9, CPSF2, TMEM250, KIAA2013, PLCXD2, SURF1, RND2, MYC, LIN9, CNOT11, PMM1, CD5, ACSM4, SLC27A4, MATCAP2, TAGLN3, PTPRT,
CDK5RAP1, PTAFR, TLCD3A, RPUSD4, PRSS42P, FRMPD1, YWHAB, GREB1, NDRG3, RARA, IMP3, USP35, LIN54, CFAP20, DPYSL4, CEP57, RTL3, HGS, CRYGS, KAT7, VSIG1, SLC25A11, MAST4, LRRC8C, RFT1,
STX17, SLC35B2, SPEN, TMEM192, CRISPLD2, COA3, KLHL15, ZNF579, LAMP1, OVCA2, PIGW, SLC6A15, ABCC2, CD5L, BARX2, HMX3, PRPSAP2, GALNT15, ABCF2, SNAP29, OTOG, CDCA4, IPMK, MAP4K5, MAD1L1,
WDR74, PRDM10, CCKAR, MAP3K11, SH3BP5L, TBC1D9B, KXD1, MED19, TEX55, C1GALT1C1, SLC25A34, SMPD1, TCF25, ODF2L, ZNF341, RAB7A, ATP6V1B2, FIG4, MGARP, SMAP2, WNT1, CCNDBP1, SECISBP2, ZNF174, SEPHS1,
PMPCA, MOSPD3, DNAI7, ROMO1, MAP4K4, UTP6, TRAF5, ALG9, XPNPEP2, WNT10B, MYB, SETBP1, CNR2, TCFL5, MFSD6, HUS1, CLINT1, HERC6, ZP2, ABCF1, PYGO2, ANGPTL6, NRG3, TSHB, DCTD,
IL21, LSAMP, TMEM43, ST3GAL3, GALNT1, DISP2, CALCB, C1QTNF6, VAMP1, OGFOD3, ZMAT3, TBX21, PRODH2, C3orf52, YPEL4, AURKA, SEH1L, DCUN1D1, SLC12A7, MARCHF5, CPAP, HEMK2, TMEM163, GSR, ADM,
ASB11, TULP4, PRKD1, LRRC49, HACD1, GGT6, DSE, TMED4, DOK4, PARPBP, HSPA12B, PTPN18, SYT8, DHRS13, ACAD9, TRIM16, TAF13, DEPDC7, DIS3L, DDRGK1, PLA2G4A, SFRP1, PDK3, DCST1, MOK,
WDR70, KLHL26, NUS1, STK32A, IFT74, ARL2, FGF19, EIF3D, NTF4, PFN1, SLC10A5, TRMT6, BCL2L12, NR1D1, R3HCC1L, BIVM, BRDT, WFIKKN1, ATRX, DAP3, LAYN, RSAD2, ZFP41, HEXA, BACH2,
NFE2L2, SIGMAR1, SLC25A3, JAK3, VAX1, LETM2, FBXO17, NDUFA2, FSD1, TLR5, THY1, SSNA1, NACC1, EPGN, YTHDC2, ZMYND8, RHOJ, REG3G, GTF2A2, LGALS1, STAT5A, TEDC2, CDC50A, OAZ2, HSPB1,
KCNJ16, DCAF8, KBTBD3, F11, BTBD1, ABCA2, STX19, NAE1, OLIG3, TBC1D19, DNAJB12, TMEM52B, OPTN, ZNF503, OAS3, TPPP3, SLC25A39, NPC1L1, OXSR1, PPP1R14D, LRP11, TNFRSF12A, MLXIPL, RUNDC1, SEPTIN4,
TPST2, LMX1A, UCHL1, ATP1B4, EPB41L3, MAPK9, BRICD5, KIF26B, YWHAG, ME3, SUCLA2, DNMT3A, SYNC, SPARCL1, GPN3, FDXACB1, PTPRCAP, XKR5, CRPPA, UNC5B, SPRYD3, HYPK, DNAH11, NUP133, PRKRA,
TFPI, PDE7A, GATAD1, SEC31A, FUT4, KPNA1, DLX5, MTCL3, ELOC, ZNF358, LIPI, SAMHD1, SLC38A2, ADAMTS10, MPZ, TXNIP, MTCH1, CPT1A, ADD2, CHMP2A, SFMBT2, FAM216B, CENPP, PEX5L, PGCKA1,
MAP6, SCAMP3, HS3ST1, PMEL, GABRG1, SNX32, CYBC1, SHANK2, RTL8C, VPS11, TSGA10, COPRS, QKI, C3orf38, DUS4L, TMEM60, NDUFS8, CADM4, HMGCS2, VCP, VPS26C, SLC38A12, REM1, IL21R, CCL17,
FBXO28, FRMD4B, RTL5, MRPL19, TAF11, NDUFAF5, ARHGEF10L, POC1B, CPTP, IRF9, YWHAH, ACACA, C17orf75, TTC39A, SGSM3, MAGEB18, ATP5MF-PTCD1, COG7, MED18, DHX37, GOT1, CAVIN2, FAM168B, MPP1, C2CD2,
ZNF664, THOC5, ATG4C, ADCY7, DMP1, ACSL1, MOCS2, PHOSPHO1, CATSPERB, PRLHR, RBFA, PLEKHM1, MTOR, GUCY1A2, PLG, SLC38A4, MTF1, HLX, FGB, DND1, CHODL, GFAP, STAT1, KIN, MSH3,
HDAC3, HTR2A, ZBTB42, BATF2, SPATA7, BECN1, WNT2B, PSMD11, RHBDF1, LRRC8E, SLC15A3, CHID1, SH3RF3, TIPARP, STK35, INO80D, PAX4, POLR1C, CYP26B1, IGF2R, ZFAND2B, BEND3, TBX6, KGD4, CREB3L1,
VIT, SOX6, UTP14C, MGST3, UTRN, KCNA3, PLA2G4D, SGO2, GPR37, TLR8, GET1, SPDYA, PRSS21, MGAT2, PSKH1, REEP1, CALML5, SMOC2, RGN, IDH3G, DDX11, PHLDB2, METTL26, COL19A1, CDK5,
C16orf78, MBP, IQSEC3, RHOA, ABCC6, RBM4B, SNX19, SEC16A, PLA1A, FBXO44, TPD52L2, SYN3, SERPINA3, ATG14, SDR39U1, ENDOG, SNAI3, SUMO1, FAM120A, DIO1, CLTB, DNAJB7, ZFTRAF1, TUBB1, SLU7,
KLHL14, UEVLD, ABCD4, LETMD1, AANAT, CDKAL1, BBC3, COQ3, SPACA7, ENSA, FNBP1, AQP5, PPP1R7, C1orf210, MS4A6A, AXIN1, UBALD2, ESR2, MYOT, PIK3C3, ACTC1, FGGY, FRS3, ERMARD, EDIL3,
TSC22D4, CNTNAP4, CD1D, DMWD, LIG3, PHKG2, ANKLE1, SLC38A1, GOLGB1, ROS1, CSTB, NMNAT2, ELAC2, G0S2, CNIH1, EIF1AD, ITGA3, APBA1, INPP5F, HMBOX1, P2RX6, NOD2, NEURL4, ALX1, RPP40,
VAPA, TGFB3, SEMA4A, MYO9B, HECTD2, PGF, STX12, C21orf91, DDX1, ATP9B, KLHL25, TMBIM1, TBX10, IQCK, PALB2, WDR7, LOC101929327, ATP6AP1, CD109, BEAN1, UBE3C, DNAJC6, BTD, MRPL32, FADS3,
TRAPPC8, DMAC2L, GBP3, FIMP1, PPFIBP2, SIGLEC9, SGF29, PRRX2, HARS2, EVPL, AKAP11, PNPLA7, FKTN, PURG, STX11, PWWP3B, TBATA, UBE2V2, TNNT2, ZNF235, COL22A1, ZBTB1, SLC35A5, UTP3, SH3BGRL2,
ELP3, RPL12, ANKRD55, CBX2, KCNA6, CDR2, RNF20, DYNLT2B, GPATCH2L, PLK1, SDF4, AKNA, TJP3, FMN1, IMPA1, FAM124B, LGI3, HDLBP, LRRC8A, ALDH1A3, ZSCAN22, DAZAP2, DIP2A, PHF20, NFIC,
ZNF827, DMBX1, TNFRSF11B, RGS19, CHCHD4, ARL5B, DTX1, GAS2L1, SLCO3A1, CXCL16, NKPD1, KRT32, TEAD4, ITPR3, TRIM26, ANAPC2, CLTC, IL10RA, CER1, NFATC2IP, BEX3, HMGB4, PXMP4, SLAMF9, HNF4A,
GEMIN4, JAM2, DRAM2, ADCY10, UGP2, G6PD, NACA, AKR1D1, QPRT, MRPL39, AUH, DMAC2, POU4F1, MUM1, LEPROT, CCNE2, COX4I1, GARNL3, VSX2, S100A4, RABL3, RNF139, MROH6, ADAMTS6, TMCO5A,
BCAP31, BACE2, TSC22D1, NLRP3, TBC1D23, GTF3A, CRTAC1, EPS15, ME1, PSMA7, KLHL24, MAP3K20, YPEL5, ANO2, DBNL, MSH5, LTF, OLFM2, GMFB, BMP5, FAM163A, STXBP1, DNMT3B, RRAGC, RUNX1,
MYF5, GNA13, PBRM1, MROH1, STAC, CRYAB, DNAJB4, MTMR2, TLN1, AJAP1, SRPRB, GPX7, DNAJA1, UGT2B28, ATP8B2, GUCA2A, ENO1, MEOX1, MCRIP2, MMP27, HEATR6, ZSWIM9, CLCN2, ATP13A2, MGAT5B,
FAM111A, RIPK2, PLK3, TBC1D12, TFRC, ENTR1, ANGPTL2, SRP14, SLC25A31, IMPG2, ZNF687, IL6R, UTS2B, TROAP, ADGRG4, C1orf116, COL2A1, SLC2A3, SAMD11, THUMPD2, ABCC8, TMEM169, MMAA, ATXN7L3, SNTG1,
RBBP4, ARSA, RRP36, LMO2, UBFD1, LIG1, DNASE1L1, FIGNL1, EMILIN3, JUNB, PITPNM3, ETS1, CADPS, HLCS, GJB1, COLEC12, RND1, SP2, TPCN2, TMEM150C, BCORL1, ISCA2, LGI2, DAXX, APLNR,
SLCO6A1, PSMD13, LMOD3, FBXL21P, LHX5, TNS1, GFI1B, ARF4, NDUFV2, CLHC1, ZSCAN12, PPP1CA, NDUFC1, SEZ6L2, CFP, YWHAZ, TUBE1, SMURF1, HMX1, ERVFRD-1, A4GALT, RBM38, MKKS, CIDEB, GRIN3B,
ABCB11, RASSF5, TRPM1, ISCU, LOC100505478, SFRP2, ANKRD33, ZBP1, NCS1, METTL24, PEAR1, GFER, SLC18A3, CDKN2B, APLP1, EMC8, SERPINF1, ATP6V0E2, PRPF38B, BTF3L4, XTBD1, RAX, PIH1D1, ABCA4, KLC1,
PDE6C, ZBTB48, PLAAT3, PCBP3, ADSS2, PRDM2, AGTR1, EPPIN, ODR4, SLC6A9

Low expression (420):
RNF141, AGPAT1, APOH, OOEP, PRRT4, MMP10, IRAK1BP1, POLM, KIRREL1, TMEM167B, DCAF12, BHLHA9, CHRDL1, ASGR2, MACROH2A1, ATF7IP, RRH, ZIC2, DHRS7B, NUP107, LYSMD4, KCNK4, KCTD13, CCDC125, VOPP1,
MIF4GD, CHST9, BLNK, SDC3, CD47, PRDM16, NPEPPS, CENPE, CARNMT1, ATAD1, MAPK7, BKGD, AGPAT5, DGKH, IFFO2, RAP1B, SIRAL2, CHRNE, VSIG4, FBXO21, UBL7, EPHA10, SPTBN1, GPR34, RPE,
OLFML3, GRK4, TMEM120A, TMEM116, SLC46A3, GSK3B, ERLEC1, TMEM47, DNAI4, SPON1, SYS1, EXOC3L4, TIMMDC1, TMEM222, DSN1, LAMC3, CCDC158, RNF135, ELP6, PCDHGA8, WDR83, SLC35G6, IGFBP4, NOP2, BCO1,
ERBB3, PDZD11, B2M, DIDO1, GLG1, INO80, PIK3R2, EFNA1, PIWIL2, CAVIN3, ELL, ANKRD27, PSMD14, RAC1, PTPRZ1, POFUT3, EIF3C, MAP10, HS2ST1, NIBAN2, DNAJB8, ATAD3A, ZC3H10, SAXO5, ETF1,
EMILIN1, GAPVD1, MPLKIP, PARP6, SDCCAG8, SETD3, SUZ12, OXGR1, ITGBL1, RGS13, UACA, ARMCX1, FAM161B, CSRNP3, C5AR2, SMARCAD1, ROM1, CA4, AHR, SASH3, CYREN, H2BC17, ZNF416, PSORS1C2, CYP2C8,
MICOS13, AMZ2, MRPS16, EHHADH, CDK5R2, PHEX, MRPL16, B9D2, ELAPOR1, KCNIP3, SORCS3, EIF2AK1, SLC19A3, LRP1, SLC25A23, NCKAP5, TTC28, METTL25B, EPHA5, LDB2, THOC1, TSC2, UBTD1, RPL22, USP24,
ATN1, MTARC1, EIF3I, SLFN12L, PPP1R16B, SRRT, MYCL, TIA1, MEGF6, CILK1, RRS1, C3orf70, SNX18, PLA2G2F, NUDT3, FYRD1, MRI1, FZD7, SNX2, KDELR1, MRC1, GRM4, RSF1, CD300E, BRWD3,
MAFF, EXOC3, PUM2, CREB3L4, FANCD2, PSD3, NNAT, BCAR3, HACL1, SENP6, FAM133B, SAMD8, CES3, AGBL5, RASSF9, IFRD1, FBXO4, VPS45, NYX, EP400, TMEM17, AZI2, PRPF6, ZNF658, MAD2L1BP,
SIKE1, SPRY2, ACR, HSF5, PABIR1, AQP3, ARHGEF5, RCN3, GIT2, CMKLR1, ARMCX6, HTRA3, TDP1, MFAP3, PPA2, TEX9, TACC3, CNIH4, EYA3, TIAL1, TAF4, GTF2A1L, PCDHGA5, ARFGAP1, SEMA6B,
HNRNPLL, RNASEL, FAT4, ARHGAP23, CHPF2, RBM10, LRPAP1, CA5A, GRIN2C, CSF3R, MNT, CALR, PCNX1, NUP88, SDHAF2, HOXC10, TBPL1, SERPINB4, KCNQ4, ARPC5L, DAPP1, ZNF706, ZDHHC6, TENT5A, WNT3A,
SLC38A11, ARHGAP31, NOP14, SYNJ1, C15orf40, PDZRN4, ENAM, SVEP1, UNC13B, KCND3, TFEB, NONO, SLC27A1, EMP2, DDX18, SH3RF2, CTU1, MMP2, SIGLECL1, GPR39, FKBP11, PALM, NDUFA5, SFRP5, POLA2,
CETN1, LRRTM1, MMP12, CCDC166, ZNF436, EPYC, MLLT1, LCAT, SQOR, C1QTNF4, PTPN13, TAF3, TBCB, KCNN4, KLHL41, GRIK2, RHBDD1, CHTF8, SCN5A, CSNK1G1, SLC26A11, SIX5, BCL7A, DCTN5, FBXL7,
PIP5K1C, TBC1D20, NAGPA, RASSF10, FLCN, CTSA, PCED1B, GDAP1L1, JAK2, GABRB2, ARHGEF18, DLG1, CTPS2, GNB1, VPS33B, FGF7, MLLT3, GPX8, TTC23L, MND1, CCDC73, ITPRIPL2, PER2, HECA, RRP7A,
DCHS1, RPS6KB2, MATR3, KIF6, CNFN, TEX35, HNRNPH1, TM4SF5, SOWAHD, GNB1L, C9orf78, LZTR1, NFKBIZ, PER3, EMSY, PTPN21, ARCN1, EIF3M, TRIM17, LSR, SCYL3, RSL1D1, VWA3B, PTGER4, ARID4A,
TOGARAM2, NAGLU, GXYLT1, LARGE2, CNOT9, BCCIP, LTV1, KCTD12, GAMT, BBS9, OSBPL10, CSRP2, BLK, PRRG1, SOX9, ITGB7, JAZF1, PGLS, TNFRSF17, DUS3L, CDK5RAP3, KCNK16, PCED1A, MINDY2, FAM81A,
PAPOLG, HSD17B12, ST14, PSPC1, CYB561, RFC1, RAB3A, TMED7, TREM2, BRK1, PRCC, SMIM24, SPRY4, OSER1, AP1M2, CFAP410, DDX41, ACAD10, TDRD5, SMAP1, RNF114, SIGLEC1, IL12RB2, BZW1, CARD6,
MTMR1, BRINP1, DCLRE1A, SH3D19, NARF, H2AC25, EXT2, CNTROB, SDK1, FLOT1, LHPP, NUSAP1, CCDC51, MAP3K9, LAPTM5, ADIPOQ, FAM20B, KCTD11, LDHC, TUBGCP2

Gene list: intermediate part of r9B
